Organism: Homo sapiens
Source: Enrichr library Rare Diseases AutoRIF ARCHS4 Predictions
Set type: genes associated with a disease
Resource: https://amp.pharm.mssm.edu/geneshot/

Genes (200):
LILRB4, TYMP, SIGLEC9, ADAM8, ADORA2A, RIN3, PIM3, PTPN6, LYN, MMP9, LILRB3, MAPKAPK2, EMILIN2, LCP1, FCGRT, MX2, LGALS9, AP5B1, CYBA, CYTH1, CAPG, IRF7, CTSZ, ADA2, IRAK2,
NINJ1, TNFAIP8, STAT5A, TNFRSF14, OGFR, CD40, BCL3, PILRA, ITGAX, AQP9, NCF2, HLA-B, GPR132, ARPC1B, RAPGEF1, VAV1, AOAH, PPP1R18, MSC, LSP1, IFNGR2, SRC, SOCS1, ARAP1, GMIP,
PLEKHO1, MGAT1, CEBPB, PARP10, LILRB1, SLC2A6, EFHD2, APOL3, TLR2, OAS1, PLEKHO2, RPS6KA1, CD86, STXBP2, ARHGAP30, CXCL16, MAN2B1, PLEK, DHX58, CTSS, APOBR, HLA-DRB1, THEMIS2, MYO9B, TBXAS1,
RHOG, PLAUR, NOD2, ADGRE2, TNF, NPL, C3AR1, TNFAIP2, SLC15A3, SLAMF7, RASSF5, STK40, TLR8, STAB1, LILRB2, UNC93B1, CCR5, C5AR1, CD14, IRF1, TRAF1, SLC43A2, ABCD1, CYTH4, ELF4,
STAT6, RELB, CH507-9B2.1, GNAI2, FLVCR2, ZC3H12A, HLA-A, TRIM25, VASP, CYBB, GPSM3, MMP19, LCP2, HELZ2, IL15RA, NFKBIE, SPHK1, PRKCD, ELL, GRN, LAPTM5, ADPRH, TYROBP, NCF1, SPI1,
ISG20, CCRL2, PIK3AP1, NFKB1, HCK, C1QC, GRAMD1A, TNFRSF1B, PFKFB3, LAP3, OSCAR, STX11, GPR84, TICAM1, CD68, PTPN1, SLAMF1, SIRPA, IFI35, LITAF, WAS, CMPK2, IFIH1, ACSL1, IER3,
MOB3C, NFKB2, SOCS3, GBP2, CD53, FERMT3, FTL, OAS2, TMEM127, OASL, SBNO2, TNIP1, IL1RN, RNF19B, FGR, RAB7B, ICAM1, CTSH, PARP12, SQOR, CTSB, IL10RA, CCR1, HLA-E, IFI30,
CD274, EHD1, SIGLEC1, PSAP, C1QA, FCER1G, AMPD3, TCIRG1, CSF1R, PTAFR, CD4, MAP2K3, HCLS1, NCKAP1L, SH3BP1, CD163, LACTB, CREG1, IRF5, ARRB2, TOM1, MYO1G, TAP1, PIK3R5, FMNL1

Set: Leishmaniasis
